Btaf1 (B-TFIID TATA-box binding protein associated factor 1)
Mus musculus, ChIP-Atlas target genes

Method: ChIP-seq peaks within 1 kb of the transcription start site, averaged over public experiments; at most 1,000 genes are listed

Genes ranked by mean peak score (1000):
Tut7 Ppat Paics Kansl3 Tjp3 Scyl1 Wwp1 Mfap3l Eps15 Foxk1 Trappc9 Wwox Prdm15 Smarcd2 Usp3 Zfp395 Greb1 Vps37d Actr3 Kif16b Neurog1 Zfp609 Insr Flywch1 Chst8
Unc5a Dnmbp Scamp1 Itgb1bp1 Cpsf3 Kcnj4 Rap2b Prickle1 Ssbp2 Faah Ptprk Colgalt1 Pde8a Selenot AW549877 Casz1 Slain1 Zfp341 Gpc4 Mnt Naa25 Trnau1ap Satb1 Dynlt2a2 Dynlt2a3
Rps19 Dlgap4 Tcte3 Ermardl1 Sgms1 Foxk2 Ermardl2 Pik3c2a Secisbp2l Psmd3 Kmt2a Sema6b Lrrc1 Kmt2c Ubc Tlk2 Pls1 Sos1 Hmgxb4 Zfp978 Lnpep Dab2ip Ddx59 Ccdc88a Wdr47
Rpl32 Ermard Adgrl1 Cdc42ep3 Pdia5 Srrd Selenov Hps4 H2bc12 H2ac12 Rev1 Taf1d Bkgd Pank2 H3c13 H2bc18 Phf10 Cenpu Cux2 Rnf220 Zmym3 Mcu Snrpb Sfi1 Kdm4b
H2-Q9 H2-Q7 Meiosin Pcif1 Rps20 Haus1 Atp5f1a Plekha8 Rgl2 N4bp3 Rpl17 Dtwd2 Syt7 H3c6 Rps13 Tdrd3 Apbb2 Eci1 Rps10 Cux1 Sin3b Chpt1 Nipsnap2 G3bp1 Cited2
Prrc2a Spg7 Paip2b Ctnna1 Btbd9 Notch3 Ankrd52 Gadd45gip1 Rrs1 Rps3a1 Pdf Mnd1 Morc3 Btbd8 Rps8 Jup Dlgap3 Rbm4b Igf1r Rnf24 Snu13 Sema6a Crls1 Pomt2 Gstz1
Eif1 Mkrn2 Zfp219 Smndc1 Cdk12 Upf1 Map1lc3a Znhit2 Pxk Akt2 Polr1d Lnx2 Ino80d Sulf2 Mtf2 Ubap2l Bnip3 Ltap1 Eif4e2 Btaf1 Tab1 Lipt2 Ddhd2 Maml3 Vwa8
Dnaja1 Eid1 Snx5 Mgme1 Gatad2b Cpsf1 Dynll1 Adpgk Fus Rcc1 Rbm39 Katnbl1 Tpst1 Rpl18a Atf4 Asxl1 Gm3411 Uhmk1 Fam117a Rbpj Pcbp2 Lrrc8a Rps17 Srd5a3 Hells
Syce2 Dpp9 Nfyc Znrf1 Rps6 Rnaset2b Rnaset2a Naa16 Slc39a13 Rpl14 Rpsa Ctnnb1 Secisbp2 Ddx39b Rae1 Ppp2r5a Galnt11 Nptn Setx Rfx1 Ywhaq Zfp523 Taf5 Ncoa5 Lrp6
Get4 Gorasp2 Flvcr1 H2ax Depdc7 Rad54l2 Ppp1r2 Gabpb2 Acot1 Slc25a30 Kdm3b Nol7 Chrac1 C1qbp Wdr41 Efnb3 Epn1 Sumo3 Rnf166 Ctu2 Cdyl Hexim2 Zfat Dhrs13 Rpl22
Rcn2 Nploc4 Ddx4 Caprin2 Rpl5 Fbxw4 Kctd2 Kbtbd2 Atp5pd Atxn7l2 Jpt2 Zfp384 E2f1 Stip1 Mettl25b Isg20l2 Pkm Gclc Atrn Dedd Crlf3 Wdr4 Matr3 Szrd1 Sbk1
Prkag1 Zdhhc6 Vti1a Mreg Srsf5 Zfp639 Ube2b Agrn H2bc24 H2bc23 H2ac24 H2ac23 Ndfip1 Nt5c2 Marchf8 Tasor H2bc22 H2ac22 Zfp428 Zfp335 H4c17 Aard Mbd3 H2-Q8 H2-Q6
Rbm25 Cul1 Cep43 Braf Itpkc Sft2d3 Bax Hlcs Zfp24 Specc1 Cebpg Dmxl2 Rufy2 Pole4 Haspin Sde2 Kat6a Rab33b Ints10 Eef1a1 Chaf1b Peli1 Rmi2 Hfm1 Trim59
Ube2z Uba2 Map2k2 Ermp1 Phip Memo1 Ssu72 Vcpkmt Raly Dpy19l4 Fitm2 Nsfl1c Mrps35 Hnrnpa3 Polg2 Gm2237 Dennd6a Pip5k1c Malsu1 Mark2 Tfrc Stk17b Eif5 Tmem181a Zcrb1
Pphln1 Resf1 Txnl4a Naa12 Setd6 Oga Mif4gd Csrnp2 Nhs Vps26a Zmym4 Wbp4 St3gal2 H2bc11 H2ac11 Elf1 Chmp6 Tmem248 Dennd6b Rps21 Cd164 Desi2 Uimc1 Xtbd1 9130401M01Rik
G3bp2 Tdp2 Acot13 Dhx9 Tomm20 Abhd10 Fhl3 Rab7 Bola3 Axin1 Rpl12 Lrsam1 Socs6 Psip1 Dennd1b Clptm1l Zbtb44 Notch2 Rpl31 Exoc6b Txndc15 Hsp90aa1 Mdk Rac1 Yipf4
Pak2 Smarca5 Ckap5 Prr14l H2bc4 H2ac6 Fbxo30 Esyt1 Cxxc5 Isca1 Unk Zfp839 Nadk Ibtk Cfl1 Denr Strn Nde1 Mapkapk5 Prdm10 Map2k5 Spice1 Ulk1 Adipor2 Dennd2c
Eif4e Zmynd12 Tmem165 Ppcs Ninl Zcchc3 6820408C15Rik H4c18 Clcc1 Scap Taf15 Ggact E2f6 Agps Sgk3 Slc39a6 Elp2 Sar1a Rpl10a Pcbd2 Natd1 Rbm27 Mcl1 Slc30a9 Slc61a1
Bfsp1 Dennd1a Kmt2b Meaf6 Cdc37l1 Rnf4 Rabep1 Hspe1 Hspd1 Ficd Agap2 Zfp282 Simc1 Bnip2 Tmem42 Rplp0 Mtx2 Cdv3 Exoc2 Slc35a3 Cnpy3 Acot4 Gm3667 Grb2 Seh1l
Sart1 Letmd1 Ddx43 Brca2 Elk4 Cyth2 Sumo1 Ndel1 Bach1 Traf4 Jrk Gtf2a2 Gga1 Ubl3 Serinc3 Tjp2 Ap1g1 Zfp740 Ern1 Csad Smarcd1 Pskh1 Klhdc10 Cops7a Glce
Cc2d1b Nucks1 Radil Gtf2ird1 Tmcc2 Zfp202 Glg1 Zfp668 Zfp646 Slc35e1 D16Ertd472e Pet117 Kat14 B230219D22Rik Rbm17 Prelid3a Stmn1 Fgf4 Ptpdc1 Atf1 Zpbp Tpt1 Slc4a11 Phf20 Fam162a
Mix23 Akap11 Pcolce2 Gid8 Dido1 Zfp280d Smg5 Dpp8 Erdr1x Cnih4 Eloa Zmat3 Rxylt1 Gm3696 Pstk Myl12a Canx Elovl2 Cfl2 Numbl Acvr2a Esyt2 Klhl8 Srsf7 Relb
Oser1 Khsrp Gldc Adi1 Kpna2 Ppa1 Garre1 Sirt1 Osbpl1a Cct4 Zswim7 Zfp617 Ttc19 Ptpra Poldip3 Hmgn2 Eif3b Ncbp2 Mcat Ncbp2as2 Zyg11b Ppig Abl2 Trp53rkb Tbc1d10b
Rnf8 Mylpf Atad3a Hacd2 Nsmce4a Csnk1e Chuk Mcph1 Brf1 Xpot Gfra4 Adprs Sucla2 Sema5b Rspo1 Pikfyve Ksr1 Idh1 H3f3a Ndst2 Chd1l Atp13a1 Gars1 Tmem179b Ash2l
Ncbp3 Casc3 Odc1 Fxr2 Tprkb Nat8f1 Psme4 Ep400 Prpsap2 Gdpd5 Dis3l2 Naxd Slc2a1 Slc35a1 Zfp598 Utp4 Ranbp2 Derpc Chtf8 Snta1 Nmd3 Vamp4 Micu2 Plaa Sod2
Eno1 Vps37c Srrt Ncapg2 Haus4 Adnp2 Hspa4 Wdr5 Zfp821 Urgcp Anapc5 Arhgap17 Kbtbd8 Atp1b1 Ccng2 Cables2 Hsp90ab1 Dis3l St3gal5 Mrps26 Mrpl12 D030056L22Rik Terf2 Klhl22 H1f2
Fgfbp3 Slc35b2 Lsm2 H3f3b Ulk2 Sirt7 Dram2 Cept1 Surf4 Stkld1 Mtres1 Dcun1d1 Abhd17b 1110059E24Rik Mgat4b Zfp62 Utp3 Nup54 Nutf2 Coro1c Tmem17 Ankle2 Trim7 Rab12 Mcm6
Crtap Zfp638 Rnf169 Raver1 Sub1 Inpp5a Polr2m Tars3 Add1 Nsmce3 Copb1 Ptbp1 Zfp451 Mtdh Coq2 Xylt2 Dnaaf9 Marchf7 Degs1 Camsap1 Aspscr1 Taf4 Ube2j2 Phax Aldh7a1
Ahctf1 Psen1 Map3k20 Fnip2 H3c10 H2bc13 H2ac13 Ccdc117 Rcbtb2 Rcbtb1 Tomm70a Eml4 Syngr1 Pnpla8 Ppan Cers2 Anxa9 Ankrd40 Ubr5 Tnrc6a Acot6 Cystm1 Champ1 Cers5 Ogfod3
Hexd Zc3hav1l Slc25a33 Alpl Prdm2 Maml1 Cdk8 Vps4a Slc68a2 Cdr2 Smox Ptpn2 Nub1 Akap10 Rhobtb3 Klf1 H3c7 H2bc9 Gcn1 Rnf14 Actn1 Fem1c Yipf2 Timm29 Nadk2
Gpcpd1 Arf1 Unc119 Rpn2 Rnf168 Nudt9 Mroh8 Marveld2 Rpap3 Nhlrc2 Hnrnpf Dclre1a Gm10406 Zdhhc3 Exosc7 Acot2 Ppp2r5d Pink1 Trmt2a Ranbp1 Kbtbd6 Dgkd Dhps Ppp1r15b Calm3
Sac3d1 Drc8 Zfp568 Cdc73 Rfx2 Dctd Prkci Slc16a10 Mthfd2 Vps36 Sec61a2 Hnrnpab Slc48a1 Nxf1 Mybl2 Lig3 Usp21 Topbp1 Osbpl5 Cdr2l Ext1 Cnih2 Mylip Arcn1 Qsox2
Rad23a Tdp1 Ppa2 Efcab11 Rab3ip Slc35e3 Pygo2 Slc35g1 Dusp14 Nup62 Il4i1b Atf5 Trim26 Hic2 Mpzl1 Fam171a2 Caap1 Atf7ip2 Adipor1 Nbeal1 Kbtbd12 Osbpl11 Aggf1 Ppp3cc Tbc1d20
Pafah1b2 Errfi1 Phactr4 Kat2a Pgam5 Dennd4c Zbtb41 Gpr63 Aven Uba6 Pbld2 Hnrnph3 Zc3h14 Synrg Nrf1 Inpp5e Cobl Tmem123 Ppp3cb Pdpr Mrs2 Zfp982 Prdm5 Garem1 Zfp653
Kdf1 Gm42323 Top1 Dnajc11 Cse1l Prmt7 Pgap2 Nup98 B3gnt9 Zfp422 Mesp2 Usf3 Snrnp70 Prxl2c Pkp2 Pdcd2 Smap2 Rcc1l Pigx Cep19 Trmt1 Tbk1 Nacc1 Limd2 Orc2
Ube2h Fndc10 Zkscan2 Usp1 Saysd1 Inpp5f Ybx1 Pibf1 F2r Dis3 Nudt19 Stk38l Ptdss1 Pkd1 Mterf3 Pcdh9 H2ac10 Eif2ak3 Zbtb17 Mapk6 Luc7l2 Zfp553 Sash1 BC005537 Mtmr3
Klhl23 Fbxo21 Zfp1 Ptpmt1 Sox30 Etnk2 Rpl13a Pithd1 Kctd6 Fam133b Wdr48 Heg1 Rasal2 Xbp1 Usp48 Ttc9 Ttbk2 Sptlc2 Cd2ap Fignl1 Srr Smg6 Faim Cox18 Cep135
Pgls Pdlim7 Gm3636 Asph Tpd52 Msh2 Cad Nelfa Tpm4 Vcl Sspn Slc25a10 Cirbp Pabpn1 Zc3h6 Tsn Rps16 Nedd4 Kifbp Ipo7 Nap1l4 Fblim1 Snrk Maneal Wdr53
Lap3 Fbxo45 Ercc6l2 Tmem245 Nt5m Senp2 Cdc42 Xrn2 Dtnb Slc25a16 Shroom3 Ptpn21 Shf Pus3 Ddx25 Tas1r1 Nol9 Uspl1 Pdk1 Lmln Zfp512b Ubr3 Phc1 Lsm6 Zfp105
Swap70 Gapvd1 Ttc14 Lyset Setdb1 Mthfd2l Moap1 Donson Cluh Txnrd2 Comt Psmd7 Letm1 Ctdsp2 Gsk3a Tbca Prex2 Nexn Hjurp A730008H23Rik Trp53rka Tmppe Zkscan8 Slc25a51 Lrch3
